# embryonic peripheral glial cell 8

Organism: Drosophila melanogaster
Source: Alliance of Genome Resources curated wild-type expression

Embryonic peripheral glial cell associated with the intersegmental nerve (ISN) laterally to ePG7. It develops from neuroblast 2-5 (von Hilchen et al., 2008) and gives rise to a perineurial glial cell (von Hilchen et al., 2013).

Genes expressed here (5):
- svp (seven up): (embryonic stage 14, in situ reporter) PMID:18077143; (embryonic stage 13, in situ reporter) PMID:18077143; 3 more
- nej (nejire): (embryonic stage 15, in situ reporter) PMID:21213301
- mirr (mirror): (embryonic stage 14, in situ reporter) PMID:18077143; (embryonic stage 17, in situ reporter) PMID:18077143; 2 more
- cas (castor): (embryonic stage 17, in situ reporter) PMID:18077143; (embryonic stage 14, in situ reporter) PMID:18077143; 5 more
- Fie (Fire exit): (embryonic stage 14, in situ reporter) PMID:18077143; (embryonic stage 13, in situ reporter) PMID:18077143; 6 more

Identifier: FBbt:00110111
Synonyms: ePG8
Parent terms: is a ectodermal derivative; is a embryonic peripheral glial cell
